interleukin-8-mediated signaling pathway
Gallus gallus, Gene Ontology annotations

The series of molecular signals initiated by interleukin-8 binding to its receptor on the surface of a cell, and ending with the regulation of a downstream cellular process, e.g. transcription.

Identifier: GO:0038112
Synonyms: IL-8-mediated signaling pathway; interleukin-8-mediated signalling pathway
Parent terms: is a cytokine-mediated signaling pathway; part of cellular response to interleukin-8
Aspect: biological process
Evidence codes: IEA electronic annotation

Genes annotated directly (2):
- GNAI1 (G protein subunit alpha i1): involved in, IEA
- RAF1 (Raf-1 proto-oncogene, serine/threonine kinase): involved in, IEA
